Organism: Homo sapiens
Source: Harmonizome dataset GeneSigDB Published Gene Signatures
Set type: PubMedID
Association: gene-PubMedID associations by PubMedID of publication reporting gene signature
Measurement: association by data aggregation

Genes (131):
- ACP1 (acid phosphatase 1)
- ADAR (adenosine deaminase RNA specific)
- ARF4 (ARF GTPase 4)
- ATP13A3 (ATPase 13A3)
- ATP1B3 (ATPase Na+/K+ transporting subunit beta 3)
- ATP5F1B (ATP synthase F1 subunit beta)
- ATP5F1C (ATP synthase F1 subunit gamma)
- ATP5PB (ATP synthase peripheral stalk-membrane subunit b)
- B2M (beta-2-microglobulin)
- BTG3 (BTG anti-proliferation factor 3)
- CAPG (capping actin protein, gelsolin like)
- CBX1 (chromobox 1)
- CCNE1 (cyclin E1)
- CD47 (CD47 molecule)
- CD9 (CD9 molecule)
- CDKN3 (cyclin dependent kinase inhibitor 3)
- CFHR1 (complement factor H related 1)
- CFI (complement factor I)
- CIRBP (cold inducible RNA binding protein)
- CKAP5 (cytoskeleton associated protein 5)
- CKS1B (CDC28 protein kinase regulatory subunit 1B)
- CKS2 (CDC28 protein kinase regulatory subunit 2)
- COPB2 (coat protein complex I subunit beta 2)
- COPS5 (COP9 signalosome subunit 5)
- COX6A1P2 (COX6A1 pseudogene 2)
- COX7B (cytochrome c oxidase subunit 7B)
- CSE1L (chromosome segregation 1 like)
- CSNK2B (casein kinase 2 beta)
- CSTB (cystatin B)
- CTNNA1 (catenin alpha 1)
- CYCS (cytochrome c, somatic)
- DDX39A (DExD-box helicase 39A)
- DDX5 (DEAD-box helicase 5)
- DPM1 (dolichyl-phosphate mannosyltransferase subunit 1, catalytic)
- EFCAB13 (EF-hand calcium binding domain 13)
- EFR3A (EFR3 homolog A)
- EPRS1 (glutamyl-prolyl-tRNA synthetase 1)
- FEN1 (flap structure-specific endonuclease 1)
- FH (fumarate hydratase)
- GAMT (guanidinoacetate N-methyltransferase)
- GLO1 (glyoxalase I)
- GNA11 (G protein subunit alpha 11)
- GNAS (GNAS complex locus)
- GPI (glucose-6-phosphate isomerase)
- H2AZ1 (H2A.Z variant histone 1)
- HERPUD1 (homocysteine inducible ER protein with ubiquitin like domain 1)
- HMGB2 (high mobility group box 2)
- HMGN1P38 (high mobility group nucleosome binding domain 1 pseudogene 38)
- HMGN3 (high mobility group nucleosomal binding domain 3)
- HNRNPD (heterogeneous nuclear ribonucleoprotein D)
- HNRNPM (heterogeneous nuclear ribonucleoprotein M)
- HNRNPU (heterogeneous nuclear ribonucleoprotein U)
- IARS1 (isoleucyl-tRNA synthetase 1)
- IFI30 (IFI30 lysosomal thiol reductase)
- IFI44 (interferon induced protein 44)
- IFIT1 (interferon induced protein with tetratricopeptide repeats 1)
- KDELR2 (KDEL endoplasmic reticulum protein retention receptor 2)
- KHSRP (KH-type splicing regulatory protein)
- LDHA (lactate dehydrogenase A)
- LGALS8 (galectin 8)
- LRPPRC (leucine rich pentatricopeptide repeat containing)
- MAL (mal, T cell differentiation protein (MAL blood group))
- MAP2K1 (mitogen-activated protein kinase kinase 1)
- MAPRE1 (microtubule associated protein RP/EB family member 1)
- MBTPS1 (membrane bound transcription factor peptidase, site 1)
- MDH1 (malate dehydrogenase 1)
- MELK (maternal embryonic leucine zipper kinase)
- MEST (mesoderm specific transcript)
- MRPL3 (mitochondrial ribosomal protein L3)
- NASP (nuclear autoantigenic sperm protein)
- NDUFS1 (NADH:ubiquinone oxidoreductase core subunit S1)
- NDUFV2 (NADH:ubiquinone oxidoreductase core subunit V2)
- NMI (N-myc and STAT interactor)
- NUP153 (nucleoporin 153)
- NUP205 (nucleoporin 205)
- OAT (ornithine aminotransferase)
- PAEP (progestagen associated endometrial protein)
- PARP1 (poly(ADP-ribose) polymerase 1)
- PLSCR1 (phospholipid scramblase 1)
- POLR2K (RNA polymerase II, I and III subunit K)
- PRKCD (protein kinase C delta)
- PRKCI (protein kinase C iota)
- PRKDC (protein kinase, DNA-activated, catalytic subunit)
- PRSS8 (serine protease 8)
- PSMA2 (proteasome 20S subunit alpha 2)
- PSMA3 (proteasome 20S subunit alpha 3)
- PSMB2 (proteasome 20S subunit beta 2)
- PSMB4 (proteasome 20S subunit beta 4)
- PTGS1 (prostaglandin-endoperoxide synthase 1)
- PTS (6-pyruvoyltetrahydropterin synthase)
- RAD21 (RAD21 cohesin complex component)
- RAF1 (Raf-1 proto-oncogene, serine/threonine kinase)
- RALY (RALY heterogeneous nuclear ribonucleoprotein)
- RAN (RAN, member RAS oncogene family)
- RBMS1 (RNA binding motif single stranded interacting protein 1)
- RBP1 (retinol binding protein 1)
- RFC4 (replication factor C subunit 4)
- RHEB (Ras homolog, mTORC1 binding)
- RPS29 (ribosomal protein S29)
- SDCBP (syndecan binding protein)
- SDHB (succinate dehydrogenase complex iron sulfur subunit B)
- SHROOM2 (shroom family member 2)
- SLC25A5 (solute carrier family 25 member 5)
- SLC35A2 (solute carrier family 35 member A2)
- SLC35B1 (solute carrier family 35 member B1)
- SMAD3 (SMAD family member 3)
- SNRPB2 (small nuclear ribonucleoprotein polypeptide B2)
- SPCS2 (signal peptidase complex subunit 2)
- SPINT2 (serine peptidase inhibitor, Kunitz type 2)
- SPP1 (secreted phosphoprotein 1)
- SRPK1 (SRSF protein kinase 1)
- SRSF4 (serine and arginine rich splicing factor 4)
- SRSF9 (serine and arginine rich splicing factor 9)
- SSR1 (signal sequence receptor subunit 1)
- STX5 (syntaxin 5)
- SUMO1 (small ubiquitin like modifier 1)
- SUMO2 (small ubiquitin like modifier 2)
- TARS1 (threonyl-tRNA synthetase 1)
- TCEA1 (transcription elongation factor A1)
- THAP11 (THAP domain containing 11)
- TM4SF1 (transmembrane 4 L six family member 1)
- TMED10 (transmembrane p24 trafficking protein 10)
- TNFSF10 (TNF superfamily member 10)
- TPM4 (tropomyosin 4)
- TUBB (tubulin beta class I)
- UBA1 (ubiquitin like modifier activating enzyme 1)
- UBE2V2 (ubiquitin conjugating enzyme E2 V2)
- UBXN4 (UBX domain protein 4)
- YBX1 (Y-box binding protein 1)
- YWHAZ (tyrosine 3-monooxygenase/tryptophan 5-monooxygenase activation protein zeta)
- ZNF146 (zinc finger protein 146)

Gene set: 15940270-Figure1D
Study: PMID:15940270
Link: http://genesigdb.org/genesigdb/signaturedetail.jsp?signatureId=15940270-Figure1D
